# negative regulation of short-term synaptic potentiation

Organism: Macaca mulatta
Source: Gene Ontology annotations
Aspect: biological process
Evidence codes: IEA electronic annotation

Any process that stops, prevents or reduces the frequency, rate or extent of short-term synaptic potentiation.

Genes annotated directly (1):
- PRRT2 (proline rich transmembrane protein 2): involved in, IEA

Identifier: GO:1905513
Synonyms: down regulation of short-term synaptic potentiation; down regulation of synaptic facilitation; down-regulation of short-term synaptic potentiation; down-regulation of synaptic facilitation; downregulation of short-term synaptic potentiation; downregulation of synaptic facilitation
Parent terms: is a negative regulation of biological process; is a regulation of short-term synaptic potentiation
Regulates: negatively regulates short-term synaptic potentiation
